Phenotype: chemical compound accumulation: absent (1,5-bis(diphospho)-1D-myo-inositol 2,3,4,6-tetrakisphosphate)
Species: Saccharomyces cerevisiae S288C
Database: Saccharomyces Genome Database phenotype annotations
Parent terms: is a chemical compound accumulation: absent

Genes whose perturbation gives this phenotype (2):
- KCS1 (inositol polyphosphate kinase KCS1): null, classical genetics, 1,5-InsP8 is undetectable in the null mutant PMID:41212925
- VIP1 (inositol polyphosphate kinase VIP1): null, classical genetics, 1,5-InsP8 is undetectable in the null mutant PMID:41212925
